Organism: Homo sapiens
Source: Gene Ontology annotations
Aspect: biological process
Evidence codes: IBA biological aspect of ancestor; IDA direct assay; IEA electronic annotation; IMP mutant phenotype; ISS sequence or structural similarity; TAS traceable author statement

Genes annotated directly (3):
- HSPA8 (heat shock protein family A (Hsp70) member 8): involved in, IDA PMID:11559757; IMP (has input BBC3) PMID:26212789; TAS PMID:2799391; IDA PMID:36586411
- CLU (clusterin): involved in, IDA (has input APP) PMID:9228033
- LAMP2 (lysosome associated membrane protein 2): involved in, IMP PMID:27628032; ISS; IBA; IEA

GO term: protein targeting to lysosome involved in chaperone-mediated autophagy
The targeting of a protein to the lysosome process in which an input protein binds to a chaperone and subsequently to a lysosomal receptor.
Identifier: GO:0061740
Parent terms: is a protein targeting to lysosome; is a protein targeting to vacuole involved in autophagy; part of chaperone-mediated autophagy
